Gene list: RNQ1
Organism: Saccharomyces cerevisiae
Source: YeastEnrichr library PPI Hubs BioGRID 2018
Set type: interaction partners of the named gene

Genes (87):
URA3, SML1, PIH1, RFC3, IRA2, TAF14, MED11, HRP1, MED1, SBA1, INP52, LCD1, RLP7, RNQ1, RPO21, SRB7, SRB2, BUD14, MMS22, TAH1, DSN1, SSN8, MED7, BZZ1, BTN2,
NUT2, ULP1, GCD7, CLG1, HTT, TMA46, CCR4, HSP104, CRM1, SRP1, RSP5, SIS1, TDP1, MUK1, SSB2, NFU1, MED2, SFP1, MED4, SRB6, TIF4631, HEK2, SAM50, SRB5, TOM1,
GAL80, SGT2, UBC, ROX3, GAL11, SIN4, BRE5, SSN2, SWM1, STE4, CBC2, MED8, RGR1, TMA108, NUT1, SOH1, RNR3, MED6, VID24, UBP3, ULP2, CSE2, RFC4, MTC5, VAM6,
PGD1, YDJ1, CAF40, UBC9, TAE1, CPR7, MDY2, MKK2, DHH1, SRB4, SRB8, SUP35
